# apoptotic cell clearance

Organism: Macaca mulatta
Source: Gene Ontology annotations
Aspect: biological process
Evidence codes: IBA biological aspect of ancestor; IEA electronic annotation; ISS sequence or structural similarity

The recognition and removal of an apoptotic cell by a neighboring cell or by a phagocyte.

Genes annotated directly (4):
- GAS6 (growth arrest specific 6): involved in, IEA; ISS
- TIMD4 (T cell immunoglobulin and mucin domain containing 4): involved in, IBA; IEA
- TYRO3 (TYRO3 protein tyrosine kinase): involved in, ISS
- TYROBP (transmembrane immune signaling adaptor TYROBP): involved in, ISS

Genes annotated directly: involved in, IEA (9):
ADGRB1, MFGE8, NR1H3, TGM2, RARA, TREM2, ITGAV, ITGB3, DNASE2

Further genes annotated to more specific terms (11):
- XKR8 (XK related 8)
- BECN1 (beclin 1)
- ANXA1 (annexin A1)
- RAC1 (Rac family small GTPase 1)
- MEGF10 (multiple EGF like domains 10)
- SCARB1 (scavenger receptor class B member 1)
- FCN3 (ficolin 3)
- XKR7 (XK related 7)
- THBS1 (thrombospondin 1)
- XKR4 (XK related 4)
- LOC712405

Identifier: GO:0043277
Synonyms: apoptotic cell removal; efferocytosis; programmed cell clearance
Parent terms: is a phagocytosis
Child terms with annotated genes: engulfment of apoptotic cell (8); recognition of apoptotic cell (3); neutrophil clearance (2)
